Organism: Homo sapiens
Source: Probes & Drugs

Targets (20):
- GABRA1 (gamma-aminobutyric acid type A receptor subunit alpha1): biochemical pActivity 7.48
- GABRA2 (gamma-aminobutyric acid type A receptor subunit alpha2): biochemical pActivity 7.48
- GABRA3 (gamma-aminobutyric acid type A receptor subunit alpha3): biochemical pActivity 7.48
- GABRA4 (gamma-aminobutyric acid type A receptor subunit alpha4): biochemical pActivity 7.48
- GABRA5 (gamma-aminobutyric acid type A receptor subunit alpha5): biochemical pActivity 7.48
- GABRA6 (gamma-aminobutyric acid type A receptor subunit alpha6): biochemical pActivity 7.48
- GABRB1 (gamma-aminobutyric acid type A receptor subunit beta1): biochemical pActivity 7.48
- GABRB2 (gamma-aminobutyric acid type A receptor subunit beta2): biochemical pActivity 7.48
- GABRB3 (gamma-aminobutyric acid type A receptor subunit beta3): biochemical pActivity 7.48
- GABRD (gamma-aminobutyric acid type A receptor subunit delta): biochemical pActivity 7.48
- GABRE (gamma-aminobutyric acid type A receptor subunit epsilon): biochemical pActivity 7.48
- GABRG1 (gamma-aminobutyric acid type A receptor subunit gamma1): biochemical pActivity 7.48
- GABRG2 (gamma-aminobutyric acid type A receptor subunit gamma2): biochemical pActivity 7.48
- GABRG3 (gamma-aminobutyric acid type A receptor subunit gamma3): biochemical pActivity 7.48
- GABRP (gamma-aminobutyric acid type A receptor subunit pi): biochemical pActivity 7.48
- GABRQ (gamma-aminobutyric acid type A receptor subunit theta): biochemical pActivity 7.48
- SLC6A1 (solute carrier family 6 member 1): biochemical pActivity 5.7
- SLC6A11 (solute carrier family 6 member 11): biochemical pActivity 5.7
- SLC6A12 (solute carrier family 6 member 12): biochemical pActivity 5.7
- SLC6A13 (solute carrier family 6 member 13): biochemical pActivity 5.7

Compound: PD094218
